PMC7802940-pone.0244394.s004.xls-mrnaDiff-DEGs logFC 2 Is Up DEGs logFC -2 Is Down DEGs
Homo sapiens, Enrichr library Rummagene signatures

Study: PMC7802940
Set type: gene sets mined from supplementary tables of open-access papers
Resource: https://rummagene.com/

Labelled up (1194):
P2RY12, SPON1, CCL3L3, TNFSF13B, EDNRB, ACOT12, TNNI1, CHRDL1, KIF20A, TGFBI, CNTD1, CDCA8, NMI, ALOX5AP, NCKAP1L, NAPSA, KLRG2, RANBP3L, CR2, CRIP1, RAB4B, SIM1, LOX, TNMD, TBC1D10C,
GBP1, CYP17A1, HPGD, TREH, ADGRL4, MFAP3, INPP5D, CTSL, CCL4L2, SOX11, PLA2R1, IGSF5, TMEM132E, CDC50B, SPAG4, NLRC5, ADA, SPI1, KLRB1, PBK, TIGIT, PLAC8, RASSF2, PGGHG, PROC,
CYP2E1, THEMIS, SLC25A10, AQP6, NR1I3, FOXM1, SLC13A2, VMP1, ADORA3, PGBD5, TYRP1, TMEM72, EDDM3A, SH2D1A, BUB1B, MAB21L4, KLK7, HLA-DRA, H4C6, SUCNR1, TNFSF9, CTSV, AOX1, PRODH2, PALM,
CD2, CDCA7L, H2BC13, MCAM, IER5, LRP1B, PMAIP1, ATCAY, CHL1, CRISP2, APOBEC3D, LRP4, TLR1, APOBEC3F, AMPH, COL23A1, FOLR2, EHBP1L1, GPR183, RHOH, ERMN, TNFAIP6, MND1, PLEK, GPD1L,
PAPPA, MS4A6A, DIO1, SLC22A6, GPR34, SLC4A1, TMEM52B, HJURP, SOWAHA, KCNJ13, ENO2, MCUB, SLC51B, CA4, LGALS9B, CD300A, OLFM4, DLGAP5, OSMR, KLRD1, FHL1, TAC1, LGALS1, TUBAL3, NOD2,
DUSP4, SLC28A2, PLK2, PPM1E, ZGPAT, PPP1R3C, PLOD2, FAXC, SPTBN2, OGDHL, SHISA3, ASGR1, ERP27, LPAR5, TTC36, SLC6A3, CYP2J2, DEPP1, ESM1, BARX2, NCF1C, NFE2L3, CD86, PTGDS, CD36,
H4C3, MALRD1, CLSTN2, ARL4C, HAVCR1, CLCNKB, SIGLEC1, KCNE1, AFM, FOLR3, SFXN2, SVOPL, DACH1, MT2A, CEP55, ACOX2, IL7, NELL1, VSNL1, PCYT2, PLVAP, SLC5A2, IL21R, HLA-DMA, PNMA2,
CD69, LYVE1, RCSD1, HLA-DQA2, ATP6V1G3, TUBA1A, CYRIA, GLYAT, BCL11A, SCNN1B, PEPD, MTURN, SFRP1, CSF2RA, ELF5, GPR82, KIF14, TMPRSS2, ENTPD1, C1QC, PRR15, PRSS16, ACOT6, DOC2A, HK2,
ALOX5, NCOR2, FRMD7, IL20RB, HCLS1, MYOZ2, RNF212B, ITLN2, PLAG1, C3, ZAP70, QRFPR, HLA-DQB1, NLRC3, CYP4A22, CTHRC1, GMFG, SLC22A12, CENPK, RPL3L, GZMA, DUSP9, SLC30A2, RAP2B, MS4A7,
SLC2A3, RAB7B, IGFBP2, PKHD1L1, RNASE6, PSMB9, PLPP4, INHBB, MECOM, PNCK, CD300LF, NDNF, AP1M2, SIGLEC11, LAPTM5, HSPG2, PARVG, ANGPTL4, CORO1A, TIPE2, SLC9A9, GRAPL, MARCKS, FCMR, FABP7,
TYRO3, SYNE4, CD70, KCNE4, IRX1, CAV2, IL7R, GABRA2, SLC7A13, PSMB8, E2F8, ADH1B, SEMA6C, ELF4, XPNPEP2, GSTM3, ASF1B, LILRA2, TM6SF1, PACRG, CCR2, ATP12A, TAPBP, TNFRSF10D, ALB,
GYPA, PTPN12, LILRB2, RBP7, DDC, SLC2A12, POFUT4, MTCL1, SLC5A12, ALDOB, TIMP1, CYP4A11, LIMD2, PAG1, SNAI3, P2RX7, FXYD5, ANKRD2, CCND1, PPP1R1A, IRF8, CRYAA, CFAP95, CNTN3, MRGPRF,
KRT6C, PTPRC, EHF, ALDH8A1, APOL2, CSTA, EGF, CRHBP, DDB2, CD33, XCL2, SLC7A9, CASP12, VSIG1, GASK1B, ADORA2B, IGSF6, LILRB5, ARHGAP25, SLC34A1, SH2B3, ANXA2R, PRDX4, LAIR2, GP2,
ANK2, CLNK, VTCN1, SLC47A1, TLR8, HLA-DQB2, ANGPTL3, OLR1, KRABD3, GBP5, OXGR1, SLC9A2, P2RY13, ITGAM, ASPNAT, TMEM174, LGSN, TNFAIP3, PRRG2, APOBR, CP, MAD2L1, AIF1L, BEX1, IDO1,
PDE1A, SLC17A2, IRX3, CPNE6, MYO3A, LILRA1, CPNE4, AGR2, TMEM140, RARRES2, ITGAL, PLG, KRT6A, ITGB2, CLEC4A, EDDM3B, CFD, CNKSR1, ZC3HAV1L, SAMHD1, ICOS, FAP, NETO2, PPP1R18, KLHL6,
AQP2, IL10RA, NINJ2, RGS5, OTOGL, SIGLEC16, EHD2, GAS2L3, ARL11, SASH3, NDC80, SLC15A3, CD96, SLAMF8, BMPR1B, SLA, CD72, SIPA1, DDIT4, CLEC7A, PTTG2, GBP3, CHST15, LSP1, CLCNKA,
CCL5, ITGA4, PHKA2, MILR1, IYD, CD3D, PFKFB4, LHFPL2, TMEM61, HILPDA, SLC26A4, NECAB2, CD52, PRSS36, HIGD1B, RPRM, CYP27B1, HAO1, SLC7A7, FAS, CCND2, ESRRB, ALDH6A1, TMEM44, LRRN1,
CCNA2, SIGLECL1, GCGR, MIOX, RAPGEF3, DPEP1, CD1D, GIMAP4, C1S, H2AC4, F11, SMIM5, SLC15A2, LRFN5, BCL2A1, GRAMD4, IL2RB, TACC3, APOBEC3H, ADGRF1, NCAPG, KCNJ10, LPCAT1, PVRIG, TEX15,
ENPP6, PFKP, MCHR1, CALHM6, RGS9BP, SLC2A14, ANLN, PTHLH, SLC12A3, PSAT1, NEFL, TCIRG1, ARRDC2, COLEC11, FMN2, TTK, GRIA4, EVI2A, H4C11, TLR3, SIGLEC6, SUSD4, SSPN, SLC34A3, RTP4,
NCF1, BIRC5, NAT1, PRDM16, RAC2, ICAM1, GPR4, ARHGAP11A, SCGB3A1, LAD1, WNK4, CTSS, SERPINC1, SLC38A3, HCK, PDGFD, SCD, LAIR1, HEPACAM2, VWF, LY86, NCF1B, IKBIP, FCAMR, SLIT2,
ANXA9, HMGCS2, LILRB1, MAL, LRRC75A, CDC6, UCHL1, BPHL, COL15A1, PPP1R1B, FABP1, VCAN, B3GALT2, HLA-DQA1, DLGAP2, TYMS, TMEM71, MLKL, NXPH2, IRX2, ZYG11A, APOD, PHYHD1, BST2, TRIM63,
PIK3C2G, DOK2, KCNK3, KIF4B, ATP6V0D2, PEG3, CNTN1, CFAP20DC, TFAP2B, LCP1, PRIMA1, CXCR4, C3AR1, CCL28, CCL4, RCN1, BIN2, CD38, NNMT, ANO5, MNX1, PNPLA3, COL6A3, FTCD, LRRC25,
HSPB2, PCK1, FREM1, FABP5, LRRC2, MRLN, GRB14, MNDA, IFI27L2, GPER1, DMPK, VIM, ASPDH, SIRPG, UPK1B, GABRD, CDH13, ALDOC, TSPAN8, SMIM24, EGLN3, ODAM, THEMIS2, GAPT, TLCD3A,
LGALS9C, FAM169A, DDX25, SLC23A1, SLC30A8, RPS6KA6, TUBB2B, CD14, APOC1, SLAMF7, GAL3ST4, FBP1, LYZ, CDH3, BIK, TMEM91, TNFRSF10A, SLC13A3, IFI44L, PRR15L, MLC1, VAV1, CPA3, KCNS3, ASB2,
FABP6, APOM, NPHS1, CGREF1, L1CAM, PAQR4, ARHGAP9, CALB1, FCGR2A, HAPLN1, FBLN5, GYPB, CSPG4, LILRA4, SH3GL2, SERPINE1, MEF2C, PLCXD3, H4C5, PTTG3P, TMC4, FCGR3B, BIRC3, NHERF4, GJA1,
HAO2, LILRA6, INPP5J, ZMAT4, MT1X, DCLK1, KHDRBS2, CCL18, PHYHIP, BEX2, LAG3, APOC3, POU5F1, GNA15, CA9, COCH, PTPRCAP, TMEM154, IFI27L1, PHF21B, PTPN22, LAMP3, ST8SIA4, SPC25, CENPE,
EMX1, CYP8B1, LONRF2, CAPN3, IFI27, MYO1F, KANK3, NOL3, ETNK2, HOGA1, AQP9, GPR171, ASB15, H4C14, JAML, DNASE1, FPR3, PCK2, BUB1B-PAK6, OVOL2, GZMB, PABPC4L, SMIM22, ADH1C, NCF2,
NUF2, SLC43A3, EOMES, H4C13, NPTX2, GJC1, WIF1, RAB42, RGS1, COL4A6, IFNAR2, HLA-DMB, SLC60A1, PSMB10, TCF21, DHDH, APBB1IP, NR2E1, EDN1, ADH1A, PIPOX, EVI2B, VEGFA, HECW1, LINGO2,
DNER, KISS1R, DMRT2, CPE, ITK, SPHK2, DLL4, IGSF11, SLFN11, FMO5, COL1A2, NUSAP1, TMEM45A, RAB25, MUC15, CCL3L1, SHOC1, CALCRL, LHX1, TRPV2, POU5F1B, NR0B2, LGI4, EFHD1, ACSF2,
MSC, AFMID, PLCL1, CYP2B6, TRAT1, AVPR2, ACAA1, TMEM207, STK10, SLC52A3, STAP1, INSIG2, ACSBG2, SLC22A8, XK, DPYS, RSKR, SEMA5B, LDHD, UHRF1, KCNJ1, H4C1, TLR4, H4C12, FAM3B,
SLC47A2, PPFIA4, HSD11B2, APOBEC3G, KCNK10, CMPK2, COL28A1, KRT6B, CLIC5, SHISA9, TFAP2A, GLDC, ESRP1, NLRC4, HSF4, CST7, SIRPB1, SELENBP1, ESRRG, GGT6, PIK3CG, C1QA, SUSD2, SELPLG, ALDH1A2,
VSIG4, CDH9, MAN1C1, GRAP, PLEKHO1, SLC22A13, TNNC1, LDLRAD3, FYB1, HCST, HLX, RHBG, NMB, UPP2, IL2RG, H4C8, TJP3, NCF4, CTXN3, ERICH4, TGFA, PLPPR5, FLT1, CRTAM, DEPDC1,
PKIB, PTGS1, FGF1, GZMH, CFP, CXCR1, COL4A1, AIM2, H4C4, P2RX5, MTHFD2, DIRAS2, EFNA3, BRINP3, CXCL11, CD84, CCL4L1, SCARB1, NRK, TUBB6, ASS1, SLC22A7, SMCO3, RIMKLA, GPR65,
RALYL, KCNJ2, SAP30, GPRC5A, SAT2, LIPA, PALM3, HSPA2, FOXI1, IL4I1, RASSF10, NUDT1, TMPRSS4, FBXL16, PTH1R, GLIPR1, GYPE, CYP4F3, TOP2A, PCDH17, CORO2B, CD3E, KLK6, TNFRSF10C, BRCA2,
ABCG1, FES, SCN3A, TREM1, ATP6V0A4, TMEM178A, CSF1R, LY96, CCR6, UMOD, HPD, EVA1C, ABAT, FCGR2B, IGFBP3, GGACT, CSDC2, PDE10A, GGTA1, SORD, PMCHL2, SOSTDC1, ADAMDEC1, ISG20, HPR,
PRF1, TLR7, ARMH4, RAD51AP1, REEP2, CAVIN3, RASSF5, SOST, CCL3, CD247, ATAD2, SLC4A9, EZH2, SERPINA5, SLC25A34, CEL, NAT2, ALDH4A1, KRT222, TCF24, CHGB, PCSK1N, COXFA4L2, ZG16B, S100A9,
ASPM, PAK6, NEK2, DPEP2, SYNGR3, ETS1, GLTPD2, CHSY3, C1QB, TNFAIP8, LGALS9, FKBP10, PDLIM1, PC, SEMA6D, ITGA5, PECAM1, SLC6A18, GATA3, GRAMD1B, PROZ, HEY1, ISG15, CCR5, FPR2,
RNASET2, PLD4, CAV1, UBASH3A, PM20D1, STC2, BHLHE41, ACP3, TREM2, G6PC1, TNIP3, SIGLEC24P, NVL, RDH12, SERPINH1, RBP4, GABRP, NR5A2, MUC13, PMCH, MELK, ANXA4, GPC5, ZNF395, SLC7A8,
STK33, H2AC8, APOL1, CD180, EPN3, SLC17A4, ALS2CL, GC, NRTN, GAL3ST1, MAP3K7CL, GAS1, VWCE, H4C9, HS6ST2, CA10, DEGS1, FREM2, CENPM, SLC5A11, PYHIN1, MYH8, REEP6, LCK, DAO,
H4C16, RNF39, PRC1, CTSW, TLR2, SLC12A1, SLC6A19, SCN4B, NPHS2, TRIM9, CLDN8, H4C2, PARM1, SLC39A5, WT1, SHISA2, CASR, PMCHL1, TNFRSF4, FCGR2C, C7, CXCL16, PVALB, SACK1B, LRP2BP,
CD163, S100Z, BTK, RRM2, NMU, PYCARD, FXYD4, AGXT, RASL11B, FOXJ3, SPATA18, CHST11, AHNAK2, OSBPL6, KNG1, PCDH9, ARPC1B, CD8A, TMEM213, NIBAN1, ITLN1, TYMP, FN1, ATP6V1B1, DNMT3L,
SCN7A, CCDC181, FCER1G, MROH7, APOH, CWH43, CD27, PTTG1, PGAM2, FBLN2, CXCL9, ANGPT2, CENPH, CXCL10, TAP1, FCGR3A, CXCL13, HRG, GALNT17, GRHL2, PIGR, RHCG, WDR54, TCF4, SLFN13,
RRAD, CDT1, PRLR, DPP6, CCL20, EMB, KLK1, QPCT, PLCD4, SLC16A9, CNDP1, PCP4, DHRS9, GNB4, CHIT1, CHP2, SLC16A10, PNPLA1, TEX11, CDCA2, DEF6, PLA2G7, CASP1, LILRA3, DCXR,
TPX2, TNFSF8, SLC1A3, LCP2, MS4A4A, DNAJC12, RGS18, GCM1, MPEG1, CPN2, P2RY10, CD3G, S100A2, IL18RAP, DTL, DEFB1, FGF9, FERMT3, NKG7, FYB2, MTTP, LYPD6B, GZMK, GM2A, SUGCT,
KLF4, F3, ERBB4, PATL2, GBP2, CLEC14A, BCHE, SALL3, DDN, IL3RA, BDNF, PRELID2, CLEC5A, H4C15, BSND, KCNH6, APELA, XCL1, POGLUT2, AZGP1, CRYM, TOX2, EBI3, CSF2RB, SCN2A,
ADM, MS4A6E, MS4A4E, APOBEC3B, ZNF488, APOLD1, MPPED2, NTNG1, SCGN, LST1, PALD1, ADGRG2, ENPP3, ACKR3, MRO, PDK1, TFCP2L1, TYROBP, MCOLN3, ETNPPL, TNFRSF10B, PTPRD, SLC4A11, SORCS1, FABP5P3,
ABCA12, AGXT2, DOCK2, SIGLEC10, BTBD16, PYGL, ERO1A, CLDN16, SRGN, MSR1, ANGPTL1, STAMBPL1, CCRL2, HP, PRDM1, MME, OLFML2B, HTRA4, NOL4, FGR, PLPPR1, GDPD3, DTX1, OIP5, ATP6V1C2,
DIPK2B, ERVFRD-1, GPD1, MRAP2, GXYLT2, SLC26A7, HMX2, CLDN19, SCNN1G, LZTS3, NRG3, PRAP1, GPR18, LHPP, KIF4A, TRIB3, FAM151A, PCED1B, HOXA4
